Set: EFM-19
Species: Homo sapiens
Database: Harmonizome dataset COSMIC Cell Line Gene Mutation Profiles
Set type: cell line
Association: gene-cell line associations by mutation of gene in cell line
Measurement: gene mutation by data aggregation

Genes (350):
CELSR1, DNAJB9, KCTD3, ZIM2, SUSD2, ZSCAN5C, OR2L8, SLCO4A1, PRX, WASHC5, SCN7A, METTL18, CCNO, KCNMA1, KIF13A, NUP54, ERCC6, TULP4, RHBDD3, PCSK5, ENC1, OR4A5, ZNF358, TAC4, ITGA1,
XIRP1, SGF29, ZNF831, AMOTL2, MAN2C1, RAB35, PRG4, TAAR1, PKD1L2, LRCH2, MEAK7, SUZ12, F11R, EDIL3, DBH, C2CD5, CCNYL3, EPM2A, RPS6, ABCA5, ISM1, ATP10D, ATP2A2, SLF2, CRTAP,
ARSI, ING1, AMER3, TOR1AIP2, TRIP12, TESMIN, NLRP2, EYS, LOC342541, CHD2, MAML2, KIF21A, SVIL, SLC71A3P, SPATA31D1, SDHA, DUS3L, CD19, NPFFR2, MUCL3, ROS1, GMPS, SENP3, PDE6C, PLXNA1,
OR10H3, MS4A14, MUS81, CD5, KDM2A, TBC1D9B, ZDBF2, VWF, PRUNE2, AFG3L2, IPO5, ANO4, NHSL3, NUDT4, RABEP2, SDR39U1, KIR3DL2, FLG, FBN1, CYP2A6, RSPH3, PREX2, UBR2, KCNQ4, ZNF84,
CTNS, PLPPR5, CEP131, FRAS1, CHRNB4, ADAM30, RAPGEF4, LZTR1, CHRD, PKDREJ, FAT4, ZUP1, EHMT2, ANKMY1, FAM234A, PPIL3, DTWD1, TTLL5, CLCN1, CSMD3, HEATR5B, RHOT2, TRIM37, ITGA6, DCBLD1,
ADAM32, CCDC39, KCNJ14, LMTK2, SRSF6, SETD4, XKR6, SLC29A1, GON4L, KAT6B, PTPRS, SLC6A2, KRTAP24-1, SEZ6L, SYPL2, RAD51AP2, DDHD1, PLAC9, SYNE2, TLN1, ZMYND12, DHH, GPR65, RIMS3, ZNF429,
FAM124A, CABLES2, RBM15, NTNG1, DBX1, LCA5, SMC6, SYNE1, CYTH4, OR13A1, UBAP2L, MTHFD1, PRKCE, CNKSR3, COL23A1, SIGLEC10, EPRS1, MUC5B, GABRR3, KCNU1, PRKCQ, COL12A1, CCDC157, ZFAND1, ZNF155,
FAM177A1, DSG3, CELA2A, GTPBP1, ADGRL3, NUP155, IGSF21, FZD4, CXCL6, LIMCH1, MDH1B, PTPRK, USP20, CAPZA1, USP10, TRMU, S100A14, OR4K13, TPH1, WWC1, SOX9, DENND3, MBTPS1, OR6Y1, USP17L2,
STRAP, UBAP2, CD164L2, MYO16, IQGAP3, MUC21, STX4, KMO, TUT4, KRTAP9-2, HLA-DPA1, KLHL27, ACSL5, NKD1, TIMELESS, PLEC, ALOX15B, RSRC1, LAMC1, KMT2D, SHROOM4, PLPPR4, SLC6A4, SLC6A19, NUMA1,
GRIN3A, EPN1, DCAF12L1, IL22RA1, ANO9, TPD52, PLEKHG4B, CUX1, KIR3DX1, FCGBP, SLC44A5, SLC9C1, MAGEA3, PRDM10, GRIA3, UFC1, FGFR2, ABCE1, THADA, MCHR2, KDM1A, MXI1, RCAN2, EIF4ENIF1, SCN8A,
ARHGAP31, NAV2, CYP27A1, HDAC4, KARS1, CCNL1, CNTN4, CRYBA2, SPATA31D4, ANKRD13B, DIDO1, PTPN11, PGLYRP3, SSC5D, DNAH6, ARHGAP11A, PLCH1, CEP164, PDZD8, PEG3, TMEM270, TIA1, CCDC9, FAHD1, ITPRIPL2,
UVRAG, TMEM132E, MUC16, GUCY1A2, ZBTB8B, DNAH17, GPRIN2, ARHGAP11B, LRRIQ1, ANKRD18B, IL20, TSPAN4, ERC2, SMAD9, MRC2, NOD1, HLA-C, ATAD5, STAT5A, H6PD, ZNF334, FAM135B, ETV3, TSC22D4, GUCY2F,
MIER1, ATP1B3, SPAG17, PIK3CA, GNAT2, CANT1, ADGRB1, FCAMR, MED25, RC3H2, CEL, ACACA, MDC1, ADM, HCLS1, MUC5AC, DIAPH2, MAP10, UBR3, CDH1, CGN, SIRPA, ZNF487, GPR158, SMAD5,
KCNB2, WDR17, FBXW9, KIAA1671, PIK3CB, JADE3, SPAG16, YTHDF1, TP53, MTG2, LGR4, DZANK1, VASH1, KIR3DL3, HMCN1, MICAL2, CHST14, HS2ST1, ZBTB22, CADPS2, PRDM5, GALNT16, ATG4C, ATP6V0B, HSPA14
